Organism: Homo sapiens
Source: miEAA, NPInter mature

microRNAs (4):
hsa-miR-125a-3p, hsa-miR-125b-1-3p, hsa-miR-4319, hsa-miR-665

microRNA set: APOC4
